# Simple febrile seizure

Organism: Homo sapiens
Source: Human Phenotype Ontology gene annotations

A short generalized seizure, of a duration of <15 min, not recurring within 24 h, occurring during a febrile episode not caused by an acute disease of the nervous system intracranial infection or severe metabolic disturbance.

Genes with this phenotype in their diseases (35):
- AASS (aminoadipate-semialdehyde synthase): Hyperlysinemia (ORPHA:2203, occasional)
- AP2M1 (adaptor related protein complex 2 subunit mu 1): Epilepsy with myoclonic-atonic seizures (ORPHA:1942, occasional)
- BCKDK (branched chain keto acid dehydrogenase kinase): branched-chain keto acid dehydrogenase kinase deficiency (OMIM:614923, 3/3)
- CHD2 (chromodomain helicase DNA binding protein 2): Epilepsy with myoclonic-atonic seizures (ORPHA:1942, occasional)
- CNKSR2 (connector enhancer of kinase suppressor of Ras 2): intellectual developmental disorder, X-linked, syndromic, Houge type (OMIM:301008, 1/1)
- CPLX1 (complexin 1): Myoclonic epilepsy of infancy (ORPHA:86909, frequent)
- DEPDC5 (DEP domain containing 5, GATOR1 subcomplex subunit): Familial focal epilepsy with variable foci (ORPHA:98820, very rare)
- DYRK1A (dual specificity tyrosine phosphorylation regulated kinase 1A): Intellectual disability syndrome due to a DYRK1A point mutation (ORPHA:464311, occasional)
- GATM (glycine amidinotransferase): AGAT deficiency (OMIM:612718, 1/2)
- GTF3C3 (general transcription factor IIIC subunit 3): neurodevelopmental disorder with dysmorphic facies, brain anomalies, and seizures (OMIM:621201, 1/1)
- KCNQ2 (potassium voltage-gated channel subfamily Q member 2): Self-limited neonatal epilepsy (ORPHA:1949, occasional); Self-limited infantile epilepsy (ORPHA:306, very rare)
- KCNQ3 (potassium voltage-gated channel subfamily Q member 3): Self-limited neonatal epilepsy (ORPHA:1949, occasional); Self-limited infantile epilepsy (ORPHA:306, very rare)
- KDM6B (lysine demethylase 6B): neurodevelopmental disorder with coarse facies and mild distal skeletal abnormalities (OMIM:618505, 1/9)
- NEXMIF (neurite extension and migration factor): Epilepsy with myoclonic-atonic seizures (ORPHA:1942, occasional)
- NOTCH3 (notch receptor 3): autosomal recessive cerebral arteriopathy with subcortical infarcts and leukoencephalopathy 1 (OMIM:621295, 2/2)
- NPRL2 (NPR2 like, GATOR1 complex subunit): Familial focal epilepsy with variable foci (ORPHA:98820, very rare)
- NPRL3 (NPR3 like, GATOR1 complex subunit): Familial focal epilepsy with variable foci (ORPHA:98820, very rare)
- PRRT2 (proline rich transmembrane protein 2): Self-limited infantile epilepsy (ORPHA:306, very rare)
- PSMB9 (proteasome 20S subunit beta 9): proteasome-associated autoinflammatory syndrome 6 (OMIM:620796, 1/3)
- SCN1A (sodium voltage-gated channel alpha subunit 1): Epilepsy with myoclonic-atonic seizures (ORPHA:1942, occasional)
- SCN2A (sodium voltage-gated channel alpha subunit 2): Self-limited infantile epilepsy (ORPHA:306, very rare)
- SCN3A (sodium voltage-gated channel alpha subunit 3): epilepsy, familial focal, with variable foci 4 (OMIM:617935, 1/4); Familial focal epilepsy with variable foci (ORPHA:98820, very rare)
- SCN8A (sodium voltage-gated channel alpha subunit 8): Myoclonic epilepsy of infancy (ORPHA:86909, frequent); Self-limited infantile epilepsy (ORPHA:306, very rare)
- SEPSECS (Sep (O-phosphoserine) tRNA:Sec (selenocysteine) tRNA synthase): Pontocerebellar hypoplasia type 2 (ORPHA:2524, occasional)
- SLC2A1 (solute carrier family 2 member 1): Epilepsy with myoclonic-atonic seizures (ORPHA:1942, occasional)
- SLC6A1 (solute carrier family 6 member 1): Epilepsy with myoclonic-atonic seizures (ORPHA:1942, occasional)
- SYNGAP1 (synaptic Ras GTPase activating protein 1): Epilepsy with myoclonic-atonic seizures (ORPHA:1942, occasional)
- TBC1D24 (TBC1 domain family member 24): Myoclonic epilepsy of infancy (ORPHA:86909, frequent)
- TSEN15 (tRNA splicing endonuclease subunit 15): Pontocerebellar hypoplasia type 2 (ORPHA:2524, occasional)
- TSEN2 (tRNA splicing endonuclease subunit 2): Pontocerebellar hypoplasia type 2 (ORPHA:2524, occasional)
- TSEN34 (tRNA splicing endonuclease subunit 34): Pontocerebellar hypoplasia type 2 (ORPHA:2524, occasional)
- TSEN54 (tRNA splicing endonuclease subunit 54): Pontocerebellar hypoplasia type 2 (ORPHA:2524, occasional)
- UNC13A (unc-13 homolog A): intellectual developmental disorder with seizures and dysmorphic facies (OMIM:621457, 1/1)
- WAC (WW domain containing adaptor with coiled-coil): Facial dysmorphism-developmental delay-behavioral abnormalities syndrome due to WAC point mutation (ORPHA:466950, occasional)
- ZFHX3 (zinc finger homeobox 3): idiopathic generalized epilepsy 20 (OMIM:621500, 1/8)

Identifier: HP:0011171
Synonyms: Simple febrile convulsion; Simple febrile seizures; Simple fever fit
Parent terms: is a Febrile seizure (within the age range of 3 months to 6 years)
